Organism: Homo sapiens
Source: Harmonizome dataset TISSUES Text-mining Tissue Protein Expression Evidence Scores
Set type: tissue
Association: protein-tissue associations from automated text-mining of biomedical literature
Measurement: association by text-mining

Genes (44):
TMCC1, VPS50, USP7, KCNH6, MAGEE1, NLN, VPS11, MIRLET7B, TMEM54, SLC22A3, EBAG9, HPD, WARS1, KRT16, MSMB, KCNE1, ERCC1, CASP6, PIGR, PLK1, PTGER4, NSF, CASP3, CSN2, GYPE,
ABCC2, CASP8, MAP4, KRT8, IVL, PTGS1, FN1, CXCR2, GSTP1, SMAD4, BAX, MMP7, TYMS, PTGS2, MYC, CCNB1, FGFR2, EGFR, PRNP

Gene list: cervical adenocarcinoma cell
